Organism: Homo sapiens
Source: TFLink, small-scale evidence (part 2 of 4)

Targets, continued:
- CYP19A1: DNase I footprinting, chromatin immunoprecipitation assay, electrophoretic mobility shift assay, inferred by curator [GTRD, HTRI, TRED, TRRUST]; PMID 9865725, 15072557, 27924024, 17202159, 29087512, 22900683
- CYP1A1: chromatin immunoprecipitation assay, inferred by curator [GTRD, ReMap, TRED]; PMID 29126285, 27924024, 17202159
- CYP1B1: chromatin immunoprecipitation assay, electrophoretic mobility shift assay, inferred by curator [GTRD, HTRI, ReMap, TRRUST]; PMID 29126285, 12801909, 27924024, 29087512, 22900683
- CYP21A2: chromatin immunoprecipitation assay, inferred by curator [GTRD, TRED]; PMID 27924024, 17202159
- CYP26A1: chromatin immunoprecipitation assay, inferred by curator [GTRD, ReMap, TRED]; PMID 29126285, 27924024, 17202159
- CYP27A1: chromatin immunoprecipitation assay, inferred by curator [GTRD, ReMap, TRED, TRRUST]; PMID 29126285, 11867220, 27924024, 17202159, 29087512
- CYP27B1: chromatin immunoprecipitation assay, inferred by curator [GTRD, TRED]; PMID 27924024, 17202159
- CYP2F1: chromatin immunoprecipitation assay, electrophoretic mobility shift assay, inferred by curator [GTRD, HTRI, TRRUST]; PMID 22900683, 15860659, 29087512, 27924024
- CYP3A4 (cytochrome P450 family 3 subfamily A member 4): chromatin immunoprecipitation assay, inferred by curator [GTRD, TRED, TRRUST]; PMID 17202159, 15100175, 29087512, 27924024
- CYP3A5: chromatin immunoprecipitation assay, electrophoretic mobility shift assay, inferred by curator [GTRD, HTRI, TRRUST]; PMID 22900683, 29087512, 27924024, 11485307
- CYP3A7: chromatin immunoprecipitation assay, electrophoretic mobility shift assay, inferred by curator [GTRD, HTRI, TRED, TRRUST]; PMID 11495920, 27924024, 17202159, 29087512, 22900683
- CYP7A1: chromatin immunoprecipitation assay, inferred by curator [GTRD, ReMap, TRED, TRRUST]; PMID 29126285, 9875228, 27924024, 17202159, 29087512
- CYP7B1: DNase I footprinting, chromatin immunoprecipitation assay, electrophoretic mobility shift assay, inferred by curator [GTRD, HTRI, TRRUST]; PMID 11470525, 22900683, 29087512, 27924024
- DAPK2: chromatin immunoprecipitation assay, inferred by curator [GTRD, ReMap, TFactS_via_DoRothea]; PMID 22761861, 29126285, 27924024, 18521079
- DBF4: chromatin immunoprecipitation assay, inferred by curator [GTRD, ReMap, TRRUST]; PMID 29087512, 29126285, 27924024, 12420215
- DBH: chromatin immunoprecipitation assay, inferred by curator [GTRD, ORegAnno, PAZAR, TRED]; PMID 17202159, 18971253, 27924024, 26578589
- DCAF6 (DDB1 and CUL4 associated factor 6): chromatin immunoprecipitation assay, inferred by curator [GTRD, ReMap, TFactS_via_DoRothea]; PMID 22761861, 29126285, 27924024, 17984071
- DCK: chromatin immunoprecipitation assay, electrophoretic mobility shift assay, inferred by curator [GTRD, HTRI, ReMap, TRRUST]; PMID 29126285, 14514691, 27924024, 29087512, 22900683, 20544528
- DDB1: chromatin immunoprecipitation assay, inferred by curator [GTRD, TRRUST]; PMID 12527763, 29087512, 27924024
- DDB2: chromatin immunoprecipitation assay, inferred by curator [GTRD, ReMap, TRRUST]; PMID 12527763, 29087512, 29126285, 27924024
- DDIT3: chromatin immunoprecipitation assay, inferred by curator [FANTOM4_via_DoRothEA, GTRD, ReMap]; PMID 27924024, 29126285, 8702804, 20211142
- DDIT4: chromatin immunoprecipitation assay, inferred by curator [GTRD, ReMap, TRED]; PMID 29126285, 27924024, 17202159
- DDX5: chromatin immunoprecipitation assay, inferred by curator [GTRD, TRED]; PMID 27924024, 17202159
- DEAF1: chromatin immunoprecipitation assay, inferred by curator [GTRD, ReMap, TRRUST]; PMID 29126285, 29087512, 8055899, 27924024
- DHCR24: chromatin immunoprecipitation assay, inferred by curator [GTRD, ReMap, TRRUST]; PMID 29087512, 29126285, 27924024, 22431021
- DHFR (dihydrofolate reductase): chromatin immunoprecipitation assay, electrophoretic mobility shift assay, inferred by curator [GTRD, HTRI, ReMap]; PMID 27924024, 29126285, 22900683, 1834700
- DKC1: chromatin immunoprecipitation assay, inferred by curator [GTRD, ReMap, TRED]; PMID 29126285, 27924024, 17202159
- DLEC1: chromatin immunoprecipitation assay, electrophoretic mobility shift assay, inferred by curator [GTRD, HTRI, ReMap]; PMID 27924024, 22900683, 29126285, 19116449
- DMRT1: chromatin immunoprecipitation assay, inferred by curator [GTRD, ReMap, TRRUST]; PMID 29087512, 29126285, 27924024, 11870074
- DNASE2: chromatin immunoprecipitation assay, inferred by curator [GTRD, ReMap, TRRUST]; PMID 29087512, 29126285, 27924024, 12694199
- DNMT1 (DNA methyltransferase 1): chromatin immunoprecipitation assay, inferred by curator [GTRD, ReMap, TRRUST]; PMID 29126285, 19211935, 19201992, 20570896, 27924024, 29087512
- DNMT3A: chromatin immunoprecipitation assay, inferred by curator [GTRD, ReMap, TRRUST]; PMID 27924024, 29087512, 29126285, 15362956
- DNMT3B (DNA methyltransferase 3 beta): chromatin immunoprecipitation assay, inferred by curator [GTRD, ReMap, TRRUST]; PMID 27924024, 29087512, 29126285, 15362956
- DPYSL2: chromatin immunoprecipitation assay, inferred by curator [GTRD, ReMap, TRRUST]; PMID 15207709, 29087512, 29126285, 27924024
- DRD1: chromatin immunoprecipitation assay, inferred by curator [GTRD, ReMap, TRED]; PMID 29126285, 27924024, 17202159
- DRG2: chromatin immunoprecipitation assay, electrophoretic mobility shift assay, inferred by curator [GTRD, HTRI, ReMap, TRRUST]; PMID 29126285, 21296692, 27924024, 29087512, 22900683
- E2F1: chromatin immunoprecipitation assay, electrophoretic mobility shift assay, inferred by curator [FANTOM4_via_DoRothEA, GTRD, HTRI, ReMap, TRED, TRRUST]; PMID 12697671, 29126285, 20211142, 10446910, 27924024, 17202159 and 2 more
- EAPP: chromatin immunoprecipitation assay, electrophoretic mobility shift assay, inferred by curator [GTRD, HTRI, ReMap, TRRUST]; PMID 29126285, 27924024, 29087512, 22900683, 18588995
- EDNRB: chromatin immunoprecipitation assay, inferred by curator [GTRD, TRED, TRRUST]; PMID 27924024, 16921166, 16623715, 17202159, 29087512
- EFEMP1: chromatin immunoprecipitation assay, inferred by curator [GTRD, TRED]; PMID 27924024, 17202159
- EGF: chromatin immunoprecipitation assay, inferred by curator [GTRD, TRRUST]; PMID 29087512, 2833511, 27924024
- EGFR: chromatin immunoprecipitation assay, electrophoretic mobility shift assay, inferred by curator [GTRD, HTRI, ORegAnno, ReMap, TRED, TRRD_via_DoRothEA, TRRUST]; PMID 19538880, 29126285, 11752324, 26578589, 21464950, 18202149 and 7 more
- EGR1: chromatin immunoprecipitation assay, inferred by curator [GTRD, ReMap, TRED, TRRUST]; PMID 29126285, 10826704, 8349585, 27924024, 17202159, 29087512
- EIF2AK2: chromatin immunoprecipitation assay, inferred by curator [FANTOM4_via_DoRothEA, GTRD, ReMap]; PMID 14645369, 29126285, 27924024, 20211142
- ELF4: chromatin immunoprecipitation assay, inferred by curator [GTRD, TRRUST]; PMID 27924024, 29087512, 15907486
- ELK1: chromatin immunoprecipitation assay, inferred by curator [GTRD, ReMap, TRED]; PMID 29126285, 27924024, 17202159
- ELMO3: chromatin immunoprecipitation assay, inferred by curator [GTRD, ReMap, TRRUST]; PMID 29126285, 29087512, 20127720, 27924024
- ENG: chromatin immunoprecipitation assay, inferred by curator [GTRD, TRRUST]; PMID 21146604, 29087512, 27924024
- EPHX1: chromatin immunoprecipitation assay, inferred by curator [GTRD, ORegAnno, ReMap]; PMID 24315822, 29126285, 27924024, 26578589
- EPO: chromatin immunoprecipitation assay, inferred by curator [GTRD, ReMap, TRED, TRRUST]; PMID 29126285, 27924024, 14741200, 17202159, 29087512
- EPOR: chromatin immunoprecipitation assay, inferred by curator [GTRD, ReMap, TRRD_via_DoRothEA, TRRUST]; PMID 29126285, 11752324, 23577103, 27924024, 8521844, 7659529 and 1 more
- EPX: inferred by curator [TRRUST]; PMID 29087512, 14741200
- ERBB2: chromatin immunoprecipitation assay, inferred by curator [GTRD, ReMap, TRRUST]; PMID 29126285, 22553354, 27924024, 29087512, 12802284
- ERVW-1 (endogenous retrovirus group W member 1, envelope): inferred by curator [TRRUST]; PMID 15888734, 29087512
- ESR1: chromatin immunoprecipitation assay, inferred by curator [GTRD, TRED, TRRUST]; PMID 19652226, 12237165, 21235772, 27924024, 17202159, 29087512
- ETS1: chromatin immunoprecipitation assay, inferred by curator [GTRD, TRED]; PMID 27924024, 17202159
- ETS2: chromatin immunoprecipitation assay, inferred by curator [FANTOM4_via_DoRothEA, GTRD, ReMap, TRED]; PMID 29126285, 20211142, 27924024, 12560478, 17202159
- EXO1: chromatin immunoprecipitation assay, inferred by curator [GTRD, ReMap, TRED]; PMID 29126285, 27924024, 17202159
- EXOC3: chromatin immunoprecipitation assay, inferred by curator [GTRD, ReMap, TRED]; PMID 29126285, 27924024, 17202159
- EZR: chromatin immunoprecipitation assay, electrophoretic mobility shift assay, inferred by curator [GTRD, HTRI, ReMap, TRRUST]; PMID 19164283, 29126285, 27924024, 29087512, 22900683
- F10: chromatin immunoprecipitation assay, electrophoretic mobility shift assay, inferred by curator [GTRD, HTRI, ReMap, TRRD_via_DoRothEA, TRRUST]; PMID 29126285, 11752324, 8567696, 27924024, 29087512, 22900683
- F2: chromatin immunoprecipitation assay, inferred by curator [GTRD, ReMap, TFactS_via_DoRothea]; PMID 22761861, 29126285, 27924024, 12911579
- F2R: chromatin immunoprecipitation assay, inferred by curator [GTRD, HTRI, ReMap, TRRUST]; PMID 29126285, 27924024, 9494121, 29087512, 22900683, 12975361
- F3: chromatin immunoprecipitation assay, electrophoretic mobility shift assay, inferred by curator [GTRD, HTRI, ReMap, TRRUST]; PMID 8576248, 29126285, 10707957, 27924024, 29087512, 22900683
- F7: chromatin immunoprecipitation assay, electrophoretic mobility shift assay, inferred by curator [GTRD, HTRI, ReMap, TRRUST]; PMID 29126285, 9716591, 8618898, 27924024, 29087512, 22900683
- FABP6: chromatin immunoprecipitation assay, inferred by curator [GTRD, TRRUST]; PMID 11684682, 29087512, 27924024
- FAM110A: chromatin immunoprecipitation assay, inferred by curator [GTRD, ReMap, TRRUST]; PMID 29087512, 29126285, 27924024, 8567696
- FAS: chromatin immunoprecipitation assay, inferred by curator [GTRD, ReMap, TRED, TRRD_via_DoRothEA, TRRUST]; PMID 29126285, 9261184, 11752324, 10871852, 10022897, 9300785 and 4 more
- FASLG: electrophoretic mobility shift assay, inferred by curator [HTRI, TRRUST]; PMID 11970950, 15004200, 12655294, 29087512, 22900683, 14563113
- FASN: chromatin immunoprecipitation assay, inferred by curator [GTRD, ReMap, TRED, TRRUST]; PMID 29126285, 9261184, 10871852, 10022897, 9300785, 27924024 and 3 more
- FBLN1: chromatin immunoprecipitation assay, inferred by curator [GTRD, TRRUST]; PMID 29087512, 11829738, 27924024
- FBN1: chromatin immunoprecipitation assay, inferred by curator [GTRD, ReMap, TRRUST]; PMID 29087512, 29126285, 27924024, 23860323
- FBP1: chromatin immunoprecipitation assay, inferred by curator [GTRD, TRRUST]; PMID 11023824, 29087512, 27924024
- FCAR: inferred by curator [TRED]; PMID 17202159
- FES: chromatin immunoprecipitation assay, inferred by curator [GTRD, TRED, TRRUST]; PMID 17202159, 29087512, 8657143, 27924024
- FGFBP1 (fibroblast growth factor binding protein 1): inferred by curator [TRRUST]; PMID 10871606, 29087512
- FGFR1: chromatin immunoprecipitation assay, inferred by curator [GTRD, ReMap, TRRUST]; PMID 23569208, 29087512, 29126285, 27924024
- FGFR3 (fibroblast growth factor receptor 3): chromatin immunoprecipitation assay, inferred by curator [GTRD, ReMap, TRRUST]; PMID 29126285, 29087512, 22334592, 27924024
- FGL2: inferred by curator [TRED, TRRUST]; PMID 11170750, 17202159, 29087512
- FLI1: chromatin immunoprecipitation assay, inferred by curator [GTRD, ReMap, TRED]; PMID 29126285, 27924024, 17202159
- FLII: chromatin immunoprecipitation assay, inferred by curator [GTRD, ReMap, TRED]; PMID 29126285, 27924024, 17202159
- FMR1: chromatin immunoprecipitation assay, electrophoretic mobility shift assay, inferred by curator [FANTOM4_via_DoRothEA, GTRD, HTRI, ReMap, TRRUST]; PMID 16886907, 9328468, 29126285, 16500891, 20211142, 27924024 and 4 more
- FN1: chromatin immunoprecipitation assay, electrophoretic mobility shift assay, inferred by curator [GTRD, HTRI, ORegAnno, PAZAR, ReMap, TRED]; PMID 8803927, 29126285, 26578589, 18971253, 27924024, 17202159 and 1 more
- FOLR1 (folate receptor alpha): inferred by curator [TRRUST]; PMID 29087512, 12566316
- FOS: chromatin immunoprecipitation assay, electrophoretic mobility shift assay, inferred by curator [FANTOM4_via_DoRothEA, GTRD, HTRI, ReMap, TRRD_via_DoRothEA, TRRUST]; PMID 29126285, 11752324, 9528985, 20211142, 27924024, 29087512 and 1 more
- FOSL1: chromatin immunoprecipitation assay, inferred by curator [FANTOM4_via_DoRothEA, GTRD, ReMap, TRED]; PMID 29126285, 20211142, 27924024, 13679379, 17202159
- FOXM1: chromatin immunoprecipitation assay, inferred by curator [GTRD, ReMap, TRRUST]; PMID 29087512, 29126285, 27924024, 20372080
- FPGS: chromatin immunoprecipitation assay, inferred by curator [GTRD, TRRUST]; PMID 20072153, 29087512, 27924024
- FURIN: DNase I footprinting, chromatin immunoprecipitation assay, electrophoretic mobility shift assay, inferred by curator [GTRD, HTRI, ReMap, TRED]; PMID 29126285, 27924024, 8132667, 17202159, 22900683
- FUT4: chromatin immunoprecipitation assay, inferred by curator [GTRD, ReMap, TRRUST]; PMID 29087512, 23959823, 29126285, 27924024
- FXR2: chromatin immunoprecipitation assay, inferred by curator [FANTOM4_via_DoRothEA, GTRD, ReMap, TRRUST]; PMID 16886907, 29126285, 20211142, 27924024, 29087512
- GALNS: chromatin immunoprecipitation assay, inferred by curator [GTRD, ReMap, TRED]; PMID 29126285, 27924024, 17202159
- GAST: chromatin immunoprecipitation assay, electrophoretic mobility shift assay, inferred by curator [GTRD, HTRI, ReMap, TRED, TRRUST]; PMID 15613302, 7890769, 29126285, 2566164, 27924024, 17202159 and 2 more
- GATA3: chromatin immunoprecipitation assay, inferred by curator [GTRD, ReMap, TRRUST]; PMID 29087512, 29126285, 27924024, 15486968
- GCLC: chromatin immunoprecipitation assay, inferred by curator [GTRD, ReMap, TRRUST]; PMID 29126285, 18245173, 27924024, 29087512, 15342415
- GDA: chromatin immunoprecipitation assay, inferred by curator [GTRD, TRRUST]; PMID 29087512, 11369448, 27924024
- GDF5: chromatin immunoprecipitation assay, inferred by curator [GTRD, ReMap, TRRUST]; PMID 29126285, 29087512, 24861163, 27924024
- GFER: chromatin immunoprecipitation assay, electrophoretic mobility shift assay, inferred by curator [GTRD, HTRI, ReMap, TRRUST]; PMID 29126285, 18513187, 27924024, 29087512, 22900683
- GH2: chromatin immunoprecipitation assay, inferred by curator [GTRD, TRED, TRRUST]; PMID 1427648, 17202159, 29087512, 27924024
- GIPR: chromatin immunoprecipitation assay, inferred by curator [GTRD, ReMap, TRRUST]; PMID 29126285, 29087512, 16087722, 27924024
- GJA1: chromatin immunoprecipitation assay, inferred by curator [GTRD, ReMap, TRED, TRRUST]; PMID 29126285, 10421804, 27924024, 19679555, 17202159, 29087512
- GLP1R: chromatin immunoprecipitation assay, inferred by curator [GTRD, TRED]; PMID 27924024, 17202159
- GLS2: chromatin immunoprecipitation assay, inferred by curator [GTRD, ReMap, TFactS_via_DoRothea]; PMID 22761861, 27924024, 29126285, 12444921
- GLUD1: chromatin immunoprecipitation assay, inferred by curator [GTRD, ReMap, TRED]; PMID 29126285, 27924024, 17202159
- GLYAT: chromatin immunoprecipitation assay, inferred by curator [GTRD, TRED, TRRUST]; PMID 17202159, 29087512, 11479230, 27924024
- GM2A: chromatin immunoprecipitation assay, inferred by curator [GTRD, ReMap, TRRUST]; PMID 27924024, 29087512, 29126285, 10987359
- GPC3: chromatin immunoprecipitation assay, inferred by curator [GTRD, ReMap, TRED]; PMID 29126285, 27924024, 17202159
- GPR39: chromatin immunoprecipitation assay, inferred by curator [GTRD, ReMap, TRRUST]; PMID 29126285, 29087512, 17488974, 27924024
- GRIN1: chromatin immunoprecipitation assay, inferred by curator [GTRD, ReMap, TRRUST]; PMID 15950782, 29087512, 29126285, 27924024
- GRK2: chromatin immunoprecipitation assay, inferred by curator [GTRD, ReMap, TRRUST]; PMID 29087512, 12423667, 29126285, 27924024
- GSPT1: chromatin immunoprecipitation assay, inferred by curator [GTRD, ReMap, TRRUST]; PMID 29087512, 22580340, 29126285, 27924024
- GSTP1: chromatin immunoprecipitation assay, inferred by curator [GTRD, ReMap, TRRD_via_DoRothEA, TRRUST]; PMID 29126285, 11752324, 27924024, 29087512, 8557630
- GUCA2A: chromatin immunoprecipitation assay, inferred by curator [GTRD, ReMap, TRED]; PMID 29126285, 27924024, 17202159
- GUCY2C: inferred by curator [TRED, TRRUST]; PMID 11111087, 17202159, 29087512, 15129808
- GYPC: chromatin immunoprecipitation assay, inferred by curator [GTRD, ReMap, TRED]; PMID 29126285, 27924024, 17202159
- H2AZ1: chromatin immunoprecipitation assay, electrophoretic mobility shift assay, inferred by curator [GTRD, HTRI, ReMap]; PMID 27924024, 7880446, 29126285, 22900683
- H4C1;H4C2;H4C3;H4C4;H4C5;H4C6;H4C8;H4C9;H4C11;H4C12;H4C13;H4C14;H4C15;H4-16: DNase I footprinting, chromatin immunoprecipitation assay, electrophoretic mobility shift assay, inferred by curator [GTRD, HTRI, ReMap, TRRUST]; PMID 29126285, 7779811, 27924024, 29087512, 22900683
- HAS2: chromatin immunoprecipitation assay, inferred by curator [GTRD, ReMap, TRRUST]; PMID 29087512, 21795679, 29126285, 27924024
- HBEGF: chromatin immunoprecipitation assay, inferred by curator [GTRD, ReMap, TRRUST]; PMID 29087512, 22641673, 29126285, 27924024
- HBZ: inferred by curator [TRED, TRRUST]; PMID 17202159, 29087512, 22696638
- HCN2: chromatin immunoprecipitation assay, inferred by curator [GTRD, ReMap, TRRUST]; PMID 19471099, 29087512, 29126285, 27924024
- HCN4: chromatin immunoprecipitation assay, inferred by curator [GTRD, TRRUST]; PMID 19471099, 29087512, 27924024
- HDAC4: chromatin immunoprecipitation assay, inferred by curator [GTRD, ReMap, TRRUST]; PMID 27924024, 29087512, 29126285, 16280357
- HGF: inferred by curator [TRRUST]; PMID 9223667, 29087512
- HHEX: chromatin immunoprecipitation assay, inferred by curator [FANTOM4_via_DoRothEA, GTRD, ReMap]; PMID 29126285, 10767553, 27924024, 20211142
- HHLA1: inferred by curator [TRED]; PMID 17202159
- HIF1A: chromatin immunoprecipitation assay, inferred by curator [GTRD, ReMap, TRED]; PMID 29126285, 27924024, 17202159
- HK2: chromatin immunoprecipitation assay, inferred by curator [GTRD, ReMap, TRED]; PMID 29126285, 27924024, 17202159
- HLA-G: chromatin immunoprecipitation assay, inferred by curator [GTRD, TRED, TRRUST]; PMID 17202159, 11137218, 29087512, 27924024
- HMBS: chromatin immunoprecipitation assay, inferred by curator [GTRD, ReMap, TRED]; PMID 29126285, 27924024, 17202159
- HMGA1 (high mobility group AT-hook 1): chromatin immunoprecipitation assay, inferred by curator [GTRD, ReMap, TRRUST]; PMID 29126285, 20335021, 27924024, 17510387, 29087512, 22389255
- HMGA2: chromatin immunoprecipitation assay, inferred by curator [FANTOM4_via_DoRothEA, GTRD, ReMap, TRED, TRRUST]; PMID 29126285, 12799440, 20211142, 27924024, 11802722, 17202159 and 1 more
- HMOX1: chromatin immunoprecipitation assay, inferred by curator [GTRD, ReMap, TRED]; PMID 29126285, 27924024, 17202159
- HNF4A: chromatin immunoprecipitation assay, inferred by curator [GTRD, ReMap, TRED, TRRD_via_DoRothEA, TRRUST]; PMID 29126285, 11752324, 23307400, 27924024, 17202159, 29087512
- HOOK2: chromatin immunoprecipitation assay, inferred by curator [GTRD, ReMap, TRED]; PMID 29126285, 27924024, 17202159
- HOXA7: chromatin immunoprecipitation assay, inferred by curator [GTRD, TRED]; PMID 27924024, 17202159
- HOXB7 (homeobox B7): chromatin immunoprecipitation assay, inferred by curator [GTRD, ReMap, TRED, TRRUST]; PMID 29126285, 27924024, 12697323, 17202159, 29087512
- HPR: chromatin immunoprecipitation assay, electrophoretic mobility shift assay, inferred by curator [GTRD, HTRI, ReMap, TRRUST]; PMID 29126285, 12088866, 27924024, 29087512, 22900683
- HRAS: chromatin immunoprecipitation assay, inferred by curator [GTRD, ReMap, TRED, TRRUST]; PMID 29126285, 27924024, 21931711, 17202159, 29087512, 3012774
- HSD11B2: chromatin immunoprecipitation assay, inferred by curator [GTRD, ReMap, TRRUST]; PMID 29087512, 17551100, 29126285, 27924024
- HSD17B1: chromatin immunoprecipitation assay, inferred by curator [GTRD, ReMap, TRED, TRRUST]; PMID 29126285, 9231796, 27924024, 17202159, 29087512
- HSD17B11: chromatin immunoprecipitation assay, inferred by curator [GTRD, ReMap, TRRUST]; PMID 21549806, 29087512, 29126285, 27924024
- HSD17B2: chromatin immunoprecipitation assay, electrophoretic mobility shift assay, inferred by curator [GTRD, HTRI, TRRUST]; PMID 18270252, 16807381, 27924024, 29087512, 22900683
- HSD17B4: chromatin immunoprecipitation assay, inferred by curator [GTRD, ReMap, TRED]; PMID 29126285, 27924024, 17202159
- HSD3B1 (hydroxy-delta-5-steroid dehydrogenase, 3 beta- and steroid delta-isomerase 1): electrophoretic mobility shift assay, inferred by curator [HTRI, TRRUST]; PMID 8584035, 29087512, 22900683
- HSPA8: chromatin immunoprecipitation assay, inferred by curator [GTRD, TRED]; PMID 27924024, 17202159
- HSPB1: chromatin immunoprecipitation assay, electrophoretic mobility shift assay, inferred by curator [GTRD, HTRI, ReMap, TRED]; PMID 29126285, 9328340, 27924024, 17202159, 22900683
- HTR1A: inferred by curator [TRED, TRRUST]; PMID 17202159, 29087512, 8626793
- HTR2A: inferred by curator [TRED]; PMID 17202159
- HTR4: chromatin immunoprecipitation assay, inferred by curator [GTRD, TRED]; PMID 27924024, 17202159
- HTT: chromatin immunoprecipitation assay, inferred by curator [GTRD, ReMap, TRRUST]; PMID 29087512, 29126285, 27924024, 22399227
- HYAL1: chromatin immunoprecipitation assay, inferred by curator [GTRD, TRRUST]; PMID 18718911, 29087512, 27924024
- ICAM1: chromatin immunoprecipitation assay, inferred by curator [GTRD, ReMap, TRRUST]; PMID 27924024, 29087512, 29126285, 15480988
- ID4: chromatin immunoprecipitation assay, inferred by curator [GTRD, ReMap, TRRUST]; PMID 29087512, 29126285, 27924024, 9516472
- IER3: chromatin immunoprecipitation assay, inferred by curator [GTRD, ReMap, TRED]; PMID 29126285, 27924024, 17202159
- IFNGR1 (interferon gamma receptor 1): chromatin immunoprecipitation assay, inferred by curator [GTRD, ReMap, TRED, TRRUST]; PMID 29126285, 27924024, 17202159, 29087512, 11477089
- IGF1R: chromatin immunoprecipitation assay, inferred by curator [GTRD, ReMap, TRED, TRRUST]; PMID 29126285, 27924024, 15345673, 17202159, 29087512
- IGF2: DNase I footprinting, chromatin immunoprecipitation assay, inferred by curator [GTRD, HTRI, TRRUST]; PMID 11327698, 11336542, 27924024, 10606246, 29087512, 22900683 and 1 more
- IGFBP1: chromatin immunoprecipitation assay, electrophoretic mobility shift assay, inferred by curator [GTRD, HTRI, ReMap, TRED, TRRUST]; PMID 2849945, 29126285, 27924024, 17202159, 29087512, 22900683 and 1 more
- IGFBP2: chromatin immunoprecipitation assay, inferred by curator [GTRD, ReMap, TRED]; PMID 29126285, 27924024, 17202159
- IGFBP3: chromatin immunoprecipitation assay, inferred by curator [GTRD, ReMap, TRED, TRRUST]; PMID 29126285, 12200149, 27924024, 17202159, 29087512
- IGFBP4: chromatin immunoprecipitation assay, electrophoretic mobility shift assay, inferred by curator [GTRD, HTRI, ReMap, TRRUST]; PMID 29126285, 10342835, 27924024, 29087512, 22900683
- IL10: chromatin immunoprecipitation assay, inferred by curator [GTRD, HTRI, ORegAnno, PAZAR, TRED, TRRUST]; PMID 26578589, 11278848, 18971253, 27924024, 21309719, 17202159 and 4 more
- IL12B: chromatin immunoprecipitation assay, electrophoretic mobility shift assay, inferred by curator [GTRD, HTRI, ReMap, TRED]; PMID 29126285, 19134014, 27924024, 17202159, 22900683
- IL13: chromatin immunoprecipitation assay, inferred by curator [GTRD, TRED]; PMID 27924024, 17202159
- IL1A: chromatin immunoprecipitation assay, electrophoretic mobility shift assay, inferred by curator [HTRI, TRED]; PMID 22900683, 17202159, 17906119, 15863387
- IL1B (interleukin 1 beta): chromatin immunoprecipitation assay, inferred by curator [GTRD, TRED]; PMID 27924024, 17202159
- IL2: inferred by curator [TRED, TRRUST]; PMID 17202159, 29087512, 8814256
- IL21R (interleukin 21 receptor): affinity chromatography technology, chromatin immunoprecipitation assay, electrophoretic mobility shift assay, inferred by curator [GTRD, HTRI, ReMap]; PMID 16260592, 27924024, 29126285, 22900683
- IL2RB: chromatin immunoprecipitation assay, inferred by curator [GTRD, TRED, TRRUST]; PMID 17202159, 29087512, 27924024, 9199305
- IL3: chromatin immunoprecipitation assay, inferred by curator [GTRD, TRED, TRRUST]; PMID 17202159, 8454603, 29087512, 27924024
- IL3RA: chromatin immunoprecipitation assay, inferred by curator [GTRD, ReMap, TRED]; PMID 29126285, 27924024, 17202159
- IL6: inferred by curator [TRRUST]; PMID 18502099, 29087512
- IMPDH2: chromatin immunoprecipitation assay, inferred by curator [GTRD, ReMap, TRED, TRRUST]; PMID 29126285, 27924024, 17202159, 29087512, 7896827
- INPP5J: chromatin immunoprecipitation assay, inferred by curator [GTRD, TRRUST]; PMID 23443536, 29087512, 27924024
- INSR: chromatin immunoprecipitation assay, inferred by curator [GTRD, ReMap, TRED, TRRUST]; PMID 7983788, 29126285, 16707431, 27924024, 17202159, 29087512 and 1 more
- IRF5: chromatin immunoprecipitation assay, inferred by curator [GTRD, ReMap, TRRUST]; PMID 29087512, 29126285, 27924024, 20127100
- IRS2: chromatin immunoprecipitation assay, electrophoretic mobility shift assay, inferred by curator [GTRD, HTRI, ReMap, TRRUST]; PMID 19755487, 29126285, 27924024, 29087512, 22900683, 19875459
- ISG20: chromatin immunoprecipitation assay, inferred by curator [GTRD, ReMap, TRRUST]; PMID 29087512, 29126285, 27924024, 10871365
- ITGA11: chromatin immunoprecipitation assay, inferred by curator [GTRD, TFactS_via_DoRothea]; PMID 27924024, 22761861, 19913614
- ITGA2: chromatin immunoprecipitation assay, electrophoretic mobility shift assay, inferred by curator [GTRD, HTRI, ReMap, TRED, TRRUST]; PMID 11313353, 8887648, 29126285, 27924024, 17202159, 29087512 and 2 more

Transcription factor: SP1 (Sp1 transcription factor)
